hereditary thrombophilia due to congenital protein S deficiency
Homo sapiens, GenCC gene-disease validity submissions

Identifier: MONDO:0019144

Genes (1):
- PROS1 (protein S): supportive (autosomal recessive, Orphanet) PMID:17849042 PMID:19466456
